PAS complex
Arabidopsis thaliana, Gene Ontology annotations

A phosphatidylinositol kinase complex that contains a phosphatidylinositol-3-phosphate 5-kinase subunit (Fab1p in yeast; PIKFYVE in mammals), a kinase activator, and a phosphatase, and may also contain additional proteins; it is involved in regulating the synthesis and turnover of phosphatidylinositol 3,5-bisphosphate. In mammals the complex is composed of PIKFYVE, FIG4 and VAC14. In yeast it is composed of Atg18p, Fig4p, Fab1p, Vac14p and Vac7p.

Identifier: GO:0070772
Parent terms: is a transferase complex, transferring phosphorus-containing groups; is a membrane protein complex; part of vacuolar membrane
Aspect: cellular component
Evidence codes: IBA biological aspect of ancestor; IEA electronic annotation

Genes annotated directly (1):
- AT2G01690 (ARM repeat superfamily protein): part of, IEA; IBA
